# FAM161A

Organism: Homo sapiens
Source: Harmonizome dataset NURSA Protein-Protein Interactions
Set type: interacting protein
Association: protein-protein associations by co-occurrence of proteins in complexes recovered using IP-MS
Measurement: protein complex by immuno-precipitation followed by mass spectrometry

family with sequence similarity 161, member A. This gene belongs to the FAM161 family. It is expressed mainly in the retina. Mouse studies suggested that this gene is involved in development of retinal progenitors during embryogenesis, and that its activity is restricted to mature photoreceptors after birth. Mutations in this gene cause autosomal recessive retinitis pigmentosa-28. Alternatively spliced transcript variants have been identified.[provided by RefSeq, Jan 2011] (NCBI Entrez Gene Database, 84140)

Genes (1):
OGDH

Link: http://www.ncbi.nlm.nih.gov/gene/84140
